Pathway: Allantoin degradation
Species: Mus musculus
Database: PANTHER Pathway, Enrichment Map gene sets
Identifier: P02725
Note: members projected from human orthologs

Genes (1):
- Allc (allantoicase)
